Organism: Homo sapiens
Source: Harmonizome dataset DISEASES Text-mining Gene-Disease Association Evidence Scores
Set type: disease
Association: gene-disease associations from automated text-mining of biomedical literature
Measurement: association by text-mining

Genes (7):
- CD6 (CD6 molecule)
- KRT5 (keratin 5)
- BCL6 (BCL6 transcription repressor)
- FUT4 (fucosyltransferase 4)
- CD5 (CD5 molecule)
- ANKRD11 (ankyrin repeat domain 11)
- TP53 (tumor protein p53)

Gene list: epidural neoplasm
